Set: regulation of postsynaptic membrane potential
Species: Homo sapiens
Database: Harmonizome dataset SynGO Synaptic Gene Annotations
Description: Any process that modulates the establishment or extent of the postsynaptic membrane potential, which is generated by changes in the membrane potential of the post synaptic neuron that receives information at a synapse. The presynaptic neuron releases neurotransmitters into the synaptic cleft which bind to receptors on the postsynaptic neuron. After being bound by the neurotransmitters, these receptors can open or close an ion channel, allowing ions to enter or leave the cell and therefore altering the membrane potential of the postsynaptic neuron. (Gene Ontology, GO_0060078)
Set type: biological term
Association: gene-biological terms associations from curated gene annotations
Measurement: association by literature curation

Genes (9):
- ANO6 (anoctamin 6)
- CHRM1 (cholinergic receptor muscarinic 1)
- DPP6 (dipeptidyl peptidase like 6)
- HCN1 (hyperpolarization activated cyclic nucleotide gated potassium channel 1)
- KCNT1 (potassium sodium-activated channel subfamily T member 1)
- NOS1 (nitric oxide synthase 1)
- NR3C2 (nuclear receptor subfamily 3 group C member 2)
- RGS7 (regulator of G protein signaling 7)
- RGS7BP (regulator of G protein signaling 7 binding protein)
